Derlin-1 retrotranslocation complex
Canis lupus familiaris, Gene Ontology annotations

A protein complex that functions in the retrotranslocation step of ERAD (ER-associated protein degradation), and includes at its core Derlin-1 oligomers forming a retrotranslocation channel.

Identifier: GO:0036513
Synonyms: Derlin-1 complex; Derlin-1 protein dislocation complex; Derlin-1 retro-translocation complex; Derlin-1 retrotranslocon; ERAD protein dislocation complex
Parent terms: is a membrane protein complex; is a endoplasmic reticulum protein-containing complex; part of endoplasmic reticulum membrane
Aspect: cellular component
Evidence codes: IBA biological aspect of ancestor; IEA electronic annotation

Genes annotated directly (1):
- SELENOS (selenoprotein S): part of, IBA; IEA

Genes annotated directly: part of, IEA (4):
VCP, AMFR, RNF139, HM13
